Transcription factor: KCMF1 (potassium channel modulatory factor 1)
Species: Homo sapiens
Database: ChEA3, ARCHS4 co-expression library
Content: the 300 genes whose expression follows the factor's most closely across public RNA-seq samples

Co-expressed genes (300):
RAD23B IPO7 HDGF NMTRS-TGA3-1 IGHD1-1 IGHD1-14 IGHD1-20 IGHD1-26 IGHD1-7 IGHD1OR15-1A IGHD1OR15-1B IGHD2-21 IGHD4-11 IGHD4-17 IGHD4-23 IGHD4-4 IGHD4OR15-4A IGHD4OR15-4B IGHD5-12 IGHD5-18 IGHD5-24 IGHD5-5 IGHD5OR15-5A IGHD5OR15-5B IGHD6-13
IGHD6-19 IGHD6-25 IGHD6-6 IGHD7-27 IGHVIII-22-2 TRBD1 TRDD1 TRDD2 TRDD3 TRIM60P10Y ELOCP4 IGHD3OR15-3A IGHD3OR15-3B ELOCP13 TSPY21P KRTAP5-14P YWHAEP2 MTND3P3 YBX3 TSPY16P IGHD2OR15-2A IGHD2OR15-2B UBE2Q1 KIF1C YBX1
TRIP10 RRAS2 ELOCP9 CDY8P PPP1R14B MTND3P20 CHMP4B NFE2L1 CTDNEP1 PABPC4 NACC1 KPNB1 ZDHHC5 ETF1 PPTC7 IGKV2D-36 STRN USP9YP24 CRIPTOP1 ELOCP10 ELOCP34 BRK1P2 SEPHS1 ITGB5 LRRC59
MTPN IGHVII-67-1 HNRNPAB MAPKAP1 SZRD1 MBD2 VCL CCNY B4GALT5 ECPAS ZFAND3 ATF4 SNX12 UBE2V1P7 PDAP1 PATL1 CAPNS1 ATXN7L3 USO1 MAFG ELOCP17 MAPKAPK2 YKT6 PCBP1 MKNK2
MFN2 UBE2E1 RCC2 RBMY2UP CARM1 ZNF787 DVL1 ANO6 TRIP12 RPL12 UBE2M FAM120A WDR1 USP12 GATAD2A SLC7A1 SAV1 ESRP1 LIN28A USP7 UBE2Z RBPMS2 FLII CAB39 MAP2K1
RAC1 PAWR UBE2R2 AGFG1 PACSIN3 F11R NAA50 VDAC1 ZFP91 TOMM70 RAB35 HNRNPL LAMP1 DAZAP1 ISY1-RAB43 UBE2H CUL3 TM9SF3 MEX3C PPP3R1 EIF2S2 MGAT4B SERBP1 SRXN1 BAIAP2L1
KIF13A ACTN1 RYBP ESRRA PROSER2 SRF PABPC1 PARD3 JARID2 TMEM52 TPM4 RNF11 LSM14B UBQLN1 IRAK1 RALBP1 YY1 EIF2AK1 DESI2 DDX21 ACTN4 FHL3 TENT5B PODXL VRTN
LARP1 TAF10 SH3BP5L UBE3C ATP2A2 TRAF7 YES1 CYP2S1 APH1A MTHFD2 RARG ABHD17AP7 GNB1 HNRNPUL1 STK40 NOP9 HMGA1 GSPT1 MYO1C CLPTM1L WDR26 EIF3B ELOCP11 ELOCP16 HDLBP
U2AF2 NUFIP2 DLST MID1IP1 TCF20 PLCB3 KPNA4 AFG3L2 CKM FZD7 ZNRF2 TNNT1 JPT2 TRIM28 UBE2K CD2AP MYOZ1 BCL9L SLK DSG2 TJP2 ICMT CEP55 FAM168B TRIM71
TEAD4 GSR GNA12 AIDA UBE2S TSPAN17 MANF TPM2 NCKAP1 IPO5 STRN4 HNRNPD ATXN1L EIF3A PPP1CC ATMIN PSME4 CTBP2 HNRNPA3 MYO1E PERM1 TPT1 PTBP3 CCDC6 LMNB2
TFE3 SYPL2 JPH1 ZNF598 TKT PACSIN2 SMTNL2 CEBPB ZDHHC7 SHC1 TXNRD1 KLHL38 TNNC2 NELFB MYLK2 EPHA2 FXR1 CASQ1 SP1 CDC42BPB MYOF PDLIM1 ADO ATP13A3 DUSP13B
NCK2 CDC34 TNNI2 PHKA1 DNAJC21 TMEM63B SMURF1 SSRP1 DHRS7C ATP2A1 TPM3 OSGIN2 ENTR1 URI1 RPS21P8 SSBP2 IGHVII-49-1 OSBP NFE2L3 STAC3 TMOD4 PYGM MYBPC2 ZNF185 MEPCE
